mitotic DNA damage checkpoint (GO:0044773)
Drosophila melanogaster, FlyEnrichr library GO Biological Process 2018

Set type: genes annotated to a Gene Ontology biological process

Genes (19):
- Blm (Bloom syndrome helicase)
- Cdk1 (Cyclin-dependent kinase 1)
- CG10336 (uncharacterized protein)
- CHES-1-like (Checkpoint suppressor 1-like)
- Dsor1 (Downstream of raf1)
- Fancd2 (Fancd2)
- Hus1-like (Hus1-like)
- lok (loki)
- mms4 (Methyl methanesulfonate sensitivity 4)
- Mnn1 (Menin 1)
- mre11 (meiotic recombination 11)
- Msh6 (Msh6)
- mus81 (mus81)
- nbs (nbs)
- PhKgamma (Phosphorylase kinase gamma)
- Rad9 (Rad9)
- spel1 (spellchecker1)
- Tctp (Translationally controlled tumor protein)
- tefu (telomere fusion)
